Organism: Drosophila melanogaster
Source: Alliance of Genome Resources disease annotations
Evidence codes: IEA electronic annotation

Associated genes (1):
- Sce (Sex combs extra): implicated, CEC (TI{TI}Sce<KO>) PMID:33864376; CEC (PBac{(FRT.w<+>.UAS-GFP)Sce.R65H}unspecified) PMID:33864376; CEC (Sce<33M2>|TI{TI}Sce<KO>) PMID:33864376; 1 more | implicated via orthology, IEA based on RNF2 (Hsa)

Disease: Luo-Schoch-Yamamoto syndrome
A autosomal dominant intellectual developmental disorder characterized by global developmental delay and impaired intellectual development apparent from infancy that has material basis in heterozygous mutation in the RNF2 gene on chromosome 1q25.
Identifier: DOID:0070416
Synonyms: LUSYAM; RNF2-ASSOCIATED NEURODEVELOPMENTAL CONDITION
Parent terms: is a autosomal dominant intellectual developmental disorder
